Kinase: DYRK1A (dual specificity tyrosine phosphorylation regulated kinase 1A)
Organism: Homo sapiens
Source: PTMsigDB
Category: kinase substrate sites curated by PhosphoSitePlus

Substrates and sites (19):
- AMPH (amphiphysin): S295; T310; S293; T312
- CCND1 (cyclin D1): T286
- CCNL2 (cyclin L2): S369; S330; S338
- CDKL5 (cyclin dependent kinase like 5): S308
- DNM1 (dynamin 1): S857
- DYRK1A (dual specificity tyrosine phosphorylation regulated kinase 1A): S529
- FOXO1 (forkhead box O1): S329
- GLI1 (GLI family zinc finger 1): S408
- LIN52 (lin-52 DREAM MuvB core complex component): S28
- MAPT (microtubule associated protein tau): S199; S396; S404; S202; T217; T212; T205; S422
- MEF2D (myocyte enhancer factor 2D): S251
- NFATC1 (nuclear factor of activated T cells 1): S261; S409; S403; S278
- POLR2A (RNA polymerase II subunit A): S1616; S1619
- RCAN1 (regulator of calcineurin 1): S167; T247
- SF3B1 (splicing factor 3b subunit 1): T273; T434
- SNCA (synuclein alpha): S87
- SPRY2 (sprouty RTK signaling antagonist 2): T75
- TP53 (tumor protein p53): S15
- TRAF3 (TNF receptor associated factor 3): S75; T29; S9
